microRNA set: negative regulation of smooth muscle cell chemotaxis (GO:0071672)
Species: Mus musculus
Database: miEAA, GO Annotations mature

microRNAs (1):
- mmu-miR-34a-5p
